GO term: GDP-L-fucose synthase activity
Species: Dictyostelium discoideum
Database: Gene Ontology annotations
Description: Catalysis of the reaction: GDP-L-fucose + NAD+ = GDP-4-dehydro-6-deoxy-D-mannose + NADH + H+.
Identifier: GO:0050577
Parent terms: is a oxidoreductase activity, acting on the CH-OH group of donors, NAD or NADP as acceptor
Aspect: molecular function
Evidence codes: IBA biological aspect of ancestor; IDA direct assay; IEA electronic annotation

Genes annotated directly (1):
- DDB_G0270184 (hypothetical protein): enables, IDA PMID:19614564; IEA; IBA
